microRNA set: G1/S transition of mitotic cell cycle (GO:0000082)
Species: Rattus norvegicus
Database: miEAA, GO Annotations indirect mature

microRNAs (23):
rno-miR-338-3p, rno-miR-16-5p, rno-miR-29b-3p, rno-miR-26b-5p, rno-miR-18a-5p, rno-miR-30c-5p, rno-miR-106b-5p, rno-miR-93-5p, rno-miR-363-3p, rno-miR-17-5p, rno-miR-34a-5p, rno-miR-1-3p, rno-miR-145-5p, rno-miR-499-5p, rno-miR-221-3p, rno-let-7a-5p, rno-miR-322-5p, rno-miR-222-3p, rno-miR-15b-5p, rno-miR-124-3p, rno-miR-98-5p, rno-miR-129-5p, rno-miR-29a-3p
